microRNA set: NONMMUG035333
Species: Mus musculus
Database: miEAA, NPInter precursor

microRNAs (2):
- mmu-mir-27b
- mmu-mir-27a
